# microautophagy

Organism: Gallus gallus
Source: Gene Ontology annotations
Aspect: biological process
Evidence codes: IEA electronic annotation; ISS sequence or structural similarity

A type of autophagy where cytosolic components are ingested by late endosomes, lysosomes or yeast-type lytic vacuoles by direct invagination of the compartment membrane without prior sequestration into an autophagosome. The engulfing membranes fuse, resulting in the lysosomal delivery of the cargo wrapped in a single membrane derived from the invaginated lysosomal membrane.

Genes annotated directly (1):
- ATG4B (autophagy related 4B cysteine peptidase): involved in, IEA; ISS

Further genes annotated to more specific terms (14):
ULK2, RB1CC1, ATG9A, VPS4B, VPS4A, ATG7, SNX7, ATG4C, LOC107055991, ATG4A, ULK3, HSPA8, ATG2A, ULK1

Identifier: GO:0016237
Parent terms: is a autophagy
Child terms with annotated genes: piecemeal microautophagy of the nucleus (12); late endosomal microautophagy (3)
